Relations of Homo sapiens CDK15 in curated interaction databases, through Pathway Commons

CDK15 interacts with A2ML1 (IntAct/BioGRID) [PMID 28514442, 33961781]; ACP3 (IntAct/BioGRID) [PMID 28514442, 33961781]; ACP7 (IntAct/BioGRID) [PMID 28514442, 33961781]; AFF4 (IntAct/BioGRID) [PMID 23602568]; AKR1B10 (IntAct/BioGRID) [PMID 28514442, 33961781]; ALDH1A3 (IntAct/BioGRID) [PMID 28514442, 33961781]; ANKRD22 (IntAct/BioGRID) [PMID 28514442, 33961781]; ANXA8 (BioGRID) [PMID 28514442]; ANXA8L1 (IntAct/BioGRID) [PMID 28514442]; APOBEC3A (IntAct/BioGRID) [PMID 28514442]; ARHGAP1 (IntAct/BioGRID) [PMID 28514442, 33961781]; ATAD3B (IntAct/BioGRID) [PMID 23602568]; C3 (IntAct/BioGRID) [PMID 28514442, 33961781]; CALML3 (IntAct/BioGRID) [PMID 28514442]; CALML5 (IntAct/BioGRID) [PMID 28514442, 33961781]; CAPG (IntAct/BioGRID) [PMID 28514442, 33961781]; CCT2 (BioGRID) [PMID 26186194]; CCT4 (BioGRID) [PMID 26186194]; CCT6B (BioGRID) [PMID 26186194]; CDC37 (IntAct/BioGRID) [PMID 25036637, 26186194]; CDK14 (BioGRID) [PMID 33961781]; CDK18 (BioGRID) [PMID 26186194, 28514442, 33961781]; CDK2 (IntAct/BioGRID) [PMID 17353931]; CDK9 (IntAct/BioGRID) [PMID 23455922]; CMPK1 (BioGRID) [PMID 33961781].
CDK15 interacts with CPA4 (IntAct/BioGRID) [PMID 28514442, 33961781]; CRABP2 (IntAct/BioGRID) [PMID 28514442, 33961781]; CRYBG1 (IntAct/BioGRID) [PMID 28514442, 33961781]; DNMT3B (IntAct/BioGRID) [PMID 30021884]; DSP (IntAct/BioGRID) [PMID 28514442, 33961781]; ENDOU (IntAct/BioGRID) [PMID 28514442]; EPPK1 (IntAct/BioGRID) [PMID 28514442, 33961781]; EPS8L1 (IntAct/BioGRID) [PMID 28514442, 33961781]; EVPL (IntAct/BioGRID) [PMID 28514442, 33961781]; FCHSD1 (IntAct/BioGRID) [PMID 28514442, 33961781]; FGG (IntAct/BioGRID) [PMID 28514442, 33961781]; FKBP5 (IntAct/BioGRID) [PMID 23602568, 25036637, 26186194, 28514442, 33961781]; GSDMA (BioGRID) [PMID 33961781]; H3-7 (IntAct/BioGRID) [PMID 28514442, 33961781]; HAL (IntAct/BioGRID) [PMID 28514442, 33961781]; HEXIM1 (BioGRID) [PMID 29845934]; HMGCS1 (IntAct/BioGRID) [PMID 28514442, 33961781]; HMOX1 (IntAct/BioGRID) [PMID 28514442, 33961781]; HSP90AA1 (IntAct/BioGRID) [PMID 22939624, 25036637, 26186194, 28514442, 33961781]; HSP90AA5P (IntAct/BioGRID) [PMID 26186194, 28514442, 33961781]; HSP90AB1 (IntAct/BioGRID) [PMID 22939624, 26186194]; HSP90AB3P (IntAct/BioGRID) [PMID 26186194, 28514442, 33961781]; HSP90AB4P (IntAct/BioGRID) [PMID 26186194, 28514442, 33961781]; IGHG1 (IntAct) [PMID 28514442]; IGHG2 (IntAct) [PMID 28514442].
CDK15 interacts with IGKC (IntAct) [PMID 28514442]; IL18 (IntAct/BioGRID) [PMID 28514442, 33961781]; IL1RN (IntAct/BioGRID) [PMID 28514442, 33961781]; IL36G (IntAct/BioGRID) [PMID 28514442, 33961781]; IL36RN (IntAct/BioGRID) [PMID 28514442, 33961781]; IQGAP1 (IntAct/BioGRID) [PMID 28514442]; IVL (IntAct/BioGRID) [PMID 28514442, 33961781]; JUP (IntAct/BioGRID) [PMID 23602568]; KLK10 (IntAct/BioGRID) [PMID 28514442]; KLK7 (IntAct/BioGRID) [PMID 28514442, 33961781]; LARP7 (BioGRID) [PMID 29845934]; LGALS3 (BioGRID) [PMID 33961781]; LGALS7 (BioGRID) [PMID 33961781]; LGALS7B (BioGRID) [PMID 33961781]; LTF (IntAct/BioGRID) [PMID 28514442, 33961781]; MAB21L4 (BioGRID) [PMID 33961781]; MACROH2A1 (IntAct/BioGRID) [PMID 28514442, 33961781]; MARK2 (BioGRID) [PMID 26186194]; ME1 (IntAct/BioGRID) [PMID 28514442]; NAPRT (BioGRID) [PMID 33961781]; NARS1 (IntAct/BioGRID) [PMID 28514442, 33961781]; NCCRP1 (IntAct/BioGRID) [PMID 28514442, 33961781]; NDRG1 (IntAct/BioGRID) [PMID 28514442, 33961781]; NDRG2 (IntAct/BioGRID) [PMID 28514442, 33961781]; NDUFA4 (IntAct/BioGRID) [PMID 23602568].
CDK15 interacts with NIBAN2 (IntAct/BioGRID) [PMID 28514442, 33961781]; NOP58 (BioGRID) [PMID 23602568]; ORM1 (IntAct/BioGRID) [PMID 28514442, 33961781]; PDCL (BioGRID) [PMID 26186194]; PHKA1 (BioGRID) [PMID 26186194]; PKP3 (IntAct/BioGRID) [PMID 28514442, 33961781]; PLA2G4E (IntAct/BioGRID) [PMID 28514442, 33961781]; POF1B (IntAct/BioGRID) [PMID 28514442, 33961781]; PPL (IntAct/BioGRID) [PMID 28514442, 33961781]; PPP2R5A (BioGRID) [PMID 28514442, 33961781]; PPP2R5B (BioGRID) [PMID 28514442, 33961781]; PSMD10 (BioGRID) [PMID 28514442, 33961781]; PSME1 (IntAct/BioGRID) [PMID 28514442]; PSME2 (IntAct/BioGRID) [PMID 28514442, 33961781]; PYCARD (IntAct/BioGRID) [PMID 28514442, 33961781]; RAB25 (IntAct/BioGRID) [PMID 28514442, 33961781]; RBM14 (BioGRID) [PMID 23602568]; RNASE7 (IntAct/BioGRID) [PMID 28514442, 33961781]; ROCK1 (BioGRID) [PMID 23602568]; S100A7 (IntAct/BioGRID) [PMID 28514442, 33961781]; S100A7A (IntAct/BioGRID) [PMID 28514442, 33961781]; SBSN (IntAct/BioGRID) [PMID 28514442, 33961781]; SDCBP2 (BioGRID) [PMID 33961781]; SDR16C5 (IntAct/BioGRID) [PMID 28514442, 33961781]; SERPINA3 (IntAct/BioGRID) [PMID 28514442, 33961781].
CDK15 interacts with SERPINB1 (IntAct/BioGRID) [PMID 28514442, 33961781]; SERPINB3 (IntAct/BioGRID) [PMID 28514442, 33961781]; SERPINB4 (IntAct/BioGRID) [PMID 28514442, 33961781]; SERPINB5 (IntAct/BioGRID) [PMID 28514442, 33961781]; SERPINB7 (IntAct/BioGRID) [PMID 28514442, 33961781]; SERPINB8 (IntAct/BioGRID) [PMID 28514442, 33961781]; SQOR (IntAct/BioGRID) [PMID 28514442, 33961781]; STAT3 (IntAct/BioGRID) [PMID 28514442, 33961781]; SULT2B1 (IntAct/BioGRID) [PMID 28514442, 33961781]; TGM1 (IntAct/BioGRID) [PMID 28514442, 33961781]; TGM3 (IntAct/BioGRID) [PMID 28514442]; TJP2 (IntAct/BioGRID) [PMID 28514442]; TMEM40 (IntAct/BioGRID) [PMID 28514442, 33961781]; TREX2 (IntAct/BioGRID) [PMID 28514442, 33961781]; TRIM25 (IntAct/BioGRID) [PMID 28514442, 33961781]; TRIM29 (IntAct/BioGRID) [PMID 28514442, 33961781]; TUSC2 (BioGRID) [PMID 33961781]; TYMP (IntAct/BioGRID) [PMID 28514442, 33961781]; UGT1A9 (IntAct/BioGRID) [PMID 28514442, 33961781]; ZNF185 (IntAct/BioGRID) [PMID 28514442].